Organism: Caenorhabditis elegans
Source: WormBase phenotype annotations

Genes whose perturbation gives this phenotype (1):
- strm-1 (Sterol 4-C-methyltransferase strm-1): (allele) WBPaper00034639

Phenotype: hormone metabolism variant
Animals exhibit variations in any process that involves the degradation, biosynthesis or accumulation of hormones within the organism compared to control. Hormones are naturally occurring substances secreted by specialized cells that affect the metabolism or behavior of other cells possessing functional receptors for the hormone.
Identifier: WBPhenotype:0001843
Parent terms: is a organism metabolism processing variant
